Organism: Drosophila melanogaster
Source: Gene Ontology annotations
Aspect: cellular component
Evidence codes: IBA biological aspect of ancestor; IDA direct assay

Genes annotated directly (4):
- cmpy (crimpy): located in, IDA PMID:25453556
- gbb (glass bottom boat): located in, IDA PMID:25453556
- Syt1 (Synaptotagmin 1): is active in, IBA
- Sytalpha (Synaptotagmin alpha): is active in, IBA

Further genes annotated to more specific terms (2):
dpp Rab11

GO term: dense core granule
Electron-dense organelle with a granular internal matrix; contains proteins destined to be secreted.
Identifier: GO:0031045
Synonyms: dense core vesicle
Parent terms: is a secretory granule
Child terms with annotated genes: dense core granule membrane (1); dense core granule lumen (1)
